core TFIIH complex portion of holo TFIIH complex
Homo sapiens, Gene Ontology annotations

The core TFIIH complex when it is part of the general transcription factor TFIIH.

Identifier: GO:0000438
Synonyms: SSL2-core TFIIH complex portion of holo TFIIH complex
Parent terms: is a transcription factor TFIIH core complex; part of transcription factor TFIIH holo complex
Aspect: cellular component
Evidence codes: IBA biological aspect of ancestor; IDA direct assay

Genes annotated directly (4):
- GTF2H2 (general transcription factor IIH subunit 2): part of, IDA PMID:27193682; IBA
- GTF2H2C (GTF2H2 family member C): part of, IBA
- GTF2H3 (general transcription factor IIH subunit 3): part of, IDA PMID:27193682
- GTF2H4 (general transcription factor IIH subunit 4): part of, IDA PMID:27193682
